# Synovial sarcoma

Organism: Homo sapiens
Source: Enrichr library Rare Diseases GeneRIF ARCHS4 Predictions
Set type: genes associated with a disease
Resource: https://www.ncbi.nlm.nih.gov/gene/about-generif

Genes (200):
ABL1, ACIN1, ACTN4, ADAM15, AKT1, AKT1S1, ANAPC2, ANKRD52, AP3D1, APH1A, ARFGAP1, ARHGAP35, ARHGEF11, ARHGEF2, ATN1, ATXN2L, ATXN7L3, B4GALT5, BAG6, BCL9L, BLTP2, CALR, CANT1, CAPN1, CAPNS1,
CARM1, CCAR2, CDC42BPB, CENPB, CERS2, CHERP, CHMP4B, CHPF2, CIC, CIZ1, CLPTM1, CLTC, CLUH, CMTR1, CNOT1, CNOT12, CNOT3, CPSF7, DCAF15, DHX38, DNM2, DVL3, EEF2, EIF3B, EIF4G1,
EIF4H, ERF, ERGIC1, FAM120A, FAM168B, FBRS, FBXL19, FLII, FLNA, GAK, GANAB, GATAD2A, GBF1, GCN1, GNB1, GNB2, GPR107, GRINA, GTF3C1, HCFC1, HDGF, HDLBP, HIRA, HMGXB3, HNRNPL,
HNRNPUL1, HTT, HUWE1, HYOU1, ILF3, INCENP, INF2, INPPL1, INTS1, IRAK1, ISY1-RAB43, KDM5C, KHSRP, KIFC1, KLF16, LAMP1, LARP1, LASP1, LMNA, LMNB1, LMNB2, LONP1, LRRC59, MAFG, MAPKAPK2,
MGAT4B, MINK1, MOGS, MYH9, MYO1C, NACC1, NCOR2, NDST1, NELFB, NFE2L1, NIBAN2, NOMO1, NOP9, NPLOC4, NUCB1, NUMA1, OGFR, P4HB, PBX2, PCNX3, PES1, PHRF1, PICALM, PIEZO1, PKM,
PLCB3, PLEKHM2, PLXNB2, POLR2A, POM121, PPP6R1, PRKCSH, PRPF19, PRPF8, PRRC2A, PSMD3, PTBP1, PTPA, PTPN23, RAB1B, RAB35, RAB5C, RAD23B, RANGAP1, REXO1, RRBP1, RUSF1, SART1, SBF1, SBNO2,
SCAF1, SCRIB, SDF4, SEC16A, SEC24C, SEC61A1, SENP3, SEPTIN9, SH3BP5L, SLC39A7, SLC4A2, SLC7A1, SMARCD2, SMG5, SND1, SNRNP200, SRCAP, SREBF2, SRRM2, STRN4, SUPT6H, SURF4, SYMPK, SZRD1, TAF15,
TAOK2, TBC1D9B, TFE3, TM9SF4, TMEM63B, TPD52L2, TRAF7, TRIM25, TRIM28, TRRAP, U2AF2, UBE2Z, UBE3C, UBP1, UBR4, UBTF, UPF1, USP19, USP5, VARS1, WDR1, XAB2, YKT6, ZC3H7B, ZDHHC5
